PMC7471622-mmc5.xlsx-down With Age Toddler adult-Unnamed 2
Homo sapiens, Enrichr library Rummagene signatures

Study: PMC7471622
Set type: gene sets mined from supplementary tables of open-access papers
Resource: https://rummagene.com/

Labelled down (58):
- CD74 (CD74 molecule)
- ENG (endoglin)
- SCTR (secretin receptor)
- CLDN1 (claudin 1)
- GGTLC3 (gamma-glutamyltransferase light chain family member 3)
- TAF5 (TATA-box binding protein associated factor 5)
- GGTLC1 (gamma-glutamyltransferase light chain 1)
- NFIB (nuclear factor I B)
- LAMC2 (laminin subunit gamma 2)
- KRT19 (keratin 19)
- CXCL2 (C-X-C motif chemokine ligand 2)
- GBP1 (guanylate binding protein 1)
- CXCL3 (C-X-C motif chemokine ligand 3)
- S100A11 (S100 calcium binding protein A11)
- GJA1 (gap junction protein alpha 1)
- GGT1 (gamma-glutamyltransferase 1)
- LCN2 (lipocalin 2)
- TM4SF1 (transmembrane 4 L six family member 1)
- S100A6 (S100 calcium binding protein A6)
- PIK3AP1 (phosphoinositide-3-kinase adaptor protein 1)
- GGT3P (gamma-glutamyltransferase 3 pseudogene)
- PTPRF (protein tyrosine phosphatase receptor type F)
- LAMB3 (laminin subunit beta 3)
- SLC38A1 (solute carrier family 38 member 1)
- AFMID (arylformamidase)
- PROM1 (prominin 1)
- MYOF (myoferlin)
- GGTLC2 (gamma-glutamyltransferase light chain 2)
- TMSB10 (thymosin beta 10)
- ITGA5 (integrin subunit alpha 5)
- NECTIN4 (nectin cell adhesion molecule 4)
- TGFBR2 (transforming growth factor beta receptor 2)
- FXYD2 (FXYD domain containing ion transport regulator 2)
- S100A16 (S100 calcium binding protein A16)
- CFTR (CF transmembrane conductance regulator)
- VNN1 (vanin 1)
- CA2 (carbonic anhydrase 2)
- SH3BGRL3 (SH3 domain binding glutamate rich protein like 3)
- DSC2 (desmocollin 2)
- KRT7 (keratin 7)
- TGIF1 (TGFB induced factor homeobox 1)
- CRYAB (crystallin alpha B)
- GBP2 (guanylate binding protein 2)
- NOTCH2 (notch receptor 2)
- RPL39L (ribosomal protein L39 like)
- PPIC (peptidylprolyl isomerase C)
- HNF1B (HNF1 homeobox B)
- GBP3 (guanylate binding protein 3)
- KLF5 (KLF transcription factor 5)
- CD151 (CD151 molecule (Raph blood group))
- CXCL1 (C-X-C motif chemokine ligand 1)
- TRPC4AP (transient receptor potential cation channel subfamily C member 4 associated protein)
- GGT2P (gamma-glutamyltransferase 2, pseudogene)
- TSPAN8 (tetraspanin 8)
- KRTCAP3 (keratinocyte associated protein 3)
- ANO6 (anoctamin 6)
- PLPP2 (phospholipid phosphatase 2)
- SLC28A3 (solute carrier family 28 member 3)
